Organism: Mus musculus
Source: TransmiR v3, ChIP-seq

Level 1: binding at a predicted promoter (34):
mmu-mir-101c, mmu-mir-12180, mmu-mir-12185, mmu-mir-12193, mmu-mir-12197, mmu-mir-12202, mmu-mir-138-2, mmu-mir-146b, mmu-mir-1893, mmu-mir-1945, mmu-mir-1946b, mmu-mir-1956, mmu-mir-21a, mmu-mir-3057, mmu-mir-3083b, mmu-mir-3086, mmu-mir-3099, mmu-mir-3473d, mmu-mir-484, mmu-mir-497b, mmu-mir-5119, mmu-mir-5136, mmu-mir-5615-1, mmu-mir-5627, mmu-mir-6236,
mmu-mir-688, mmu-mir-6930, mmu-mir-695, mmu-mir-6977, mmu-mir-7053, mmu-mir-7085, mmu-mir-7671, mmu-mir-8107, mmu-mir-8111

Level 2: binding at a promoter supported by high-throughput data (188):
mmu-let-7a-1, mmu-let-7d, mmu-let-7f-1, mmu-let-7f-2, mmu-mir-101b, mmu-mir-103-1, mmu-mir-103-2, mmu-mir-106b, mmu-mir-1191a, mmu-mir-1192, mmu-mir-128-1, mmu-mir-1291, mmu-mir-1306, mmu-mir-148b, mmu-mir-15b, mmu-mir-16-2, mmu-mir-1843b, mmu-mir-186, mmu-mir-1894, mmu-mir-1929, mmu-mir-1930, mmu-mir-1931, mmu-mir-1934, mmu-mir-1938, mmu-mir-1955,
mmu-mir-1958, mmu-mir-1960, mmu-mir-1982, mmu-mir-199a-2, mmu-mir-207, mmu-mir-210, mmu-mir-214, mmu-mir-219b, mmu-mir-22, mmu-mir-25, mmu-mir-26a-2, mmu-mir-301a, mmu-mir-3061, mmu-mir-3064, mmu-mir-3069, mmu-mir-3077, mmu-mir-3082, mmu-mir-3084-1, mmu-mir-3084-2, mmu-mir-3091, mmu-mir-3094, mmu-mir-3098, mmu-mir-30c-1, mmu-mir-30d, mmu-mir-30e,
mmu-mir-3101, mmu-mir-3113, mmu-mir-320, mmu-mir-33, mmu-mir-331, mmu-mir-345, mmu-mir-3473g, mmu-mir-3535, mmu-mir-3569, mmu-mir-3572, mmu-mir-3618, mmu-mir-491, mmu-mir-5106, mmu-mir-5113, mmu-mir-5116, mmu-mir-5121, mmu-mir-5123, mmu-mir-5125, mmu-mir-5133, mmu-mir-546, mmu-mir-5616, mmu-mir-5618, mmu-mir-5619, mmu-mir-6371, mmu-mir-6403,
mmu-mir-6407, mmu-mir-6418, mmu-mir-6541, mmu-mir-677, mmu-mir-686, mmu-mir-6898, mmu-mir-6899, mmu-mir-6900, mmu-mir-6905, mmu-mir-6910, mmu-mir-6911, mmu-mir-6912, mmu-mir-6913, mmu-mir-6916, mmu-mir-6920, mmu-mir-6928, mmu-mir-6931, mmu-mir-6943, mmu-mir-6946, mmu-mir-6948, mmu-mir-6951, mmu-mir-6952, mmu-mir-6954, mmu-mir-6955, mmu-mir-6958,
mmu-mir-6959, mmu-mir-6960, mmu-mir-6962, mmu-mir-6966, mmu-mir-6967-1, mmu-mir-6967-2, mmu-mir-6968, mmu-mir-697, mmu-mir-6970, mmu-mir-6971, mmu-mir-6975, mmu-mir-6976, mmu-mir-6979, mmu-mir-6984, mmu-mir-6987, mmu-mir-6988, mmu-mir-6990, mmu-mir-6992, mmu-mir-6994, mmu-mir-6997, mmu-mir-6998, mmu-mir-7008, mmu-mir-7009, mmu-mir-7013, mmu-mir-7016,
mmu-mir-7017, mmu-mir-7021, mmu-mir-7024, mmu-mir-7026, mmu-mir-7028, mmu-mir-7031, mmu-mir-7036a, mmu-mir-7036b, mmu-mir-7038, mmu-mir-704, mmu-mir-7041, mmu-mir-7042, mmu-mir-7049, mmu-mir-705, mmu-mir-7052, mmu-mir-7054, mmu-mir-706, mmu-mir-7060, mmu-mir-7061, mmu-mir-7063, mmu-mir-7065, mmu-mir-7067, mmu-mir-7068, mmu-mir-707, mmu-mir-7073,
mmu-mir-7075, mmu-mir-7079, mmu-mir-7081, mmu-mir-7082, mmu-mir-7089, mmu-mir-709, mmu-mir-7090, mmu-mir-7115, mmu-mir-7116, mmu-mir-719, mmu-mir-7237, mmu-mir-744, mmu-mir-761, mmu-mir-7646, mmu-mir-7651, mmu-mir-7652, mmu-mir-7661, mmu-mir-7663, mmu-mir-7665, mmu-mir-7669, mmu-mir-7670, mmu-mir-7674, mmu-mir-7675, mmu-mir-7682, mmu-mir-7a-1,
mmu-mir-8093, mmu-mir-8094, mmu-mir-8098, mmu-mir-8102, mmu-mir-8106, mmu-mir-8108, mmu-mir-8112, mmu-mir-8114, mmu-mir-8118, mmu-mir-872, mmu-mir-93, mmu-mir-9769, mmu-mir-98

Transcription factor: Pbrm1 (polybromo 1)
